Organism: Homo sapiens
Source: ChEA3 tissue library, other lower GI
Content: genes co-expressed with the factor in samples of this tissue

Co-expressed genes (300):
GPX8, GYPC, TWIST2, HOXD11, EFEMP2, NXN, CD248, MARVELD1, LY6E, ADRA2C, ISLR, OSR2, P3H3, GPC1, CLIP3, PCOLCE, THY1, EVA1B, DPYSL4, RAB3IL1, HOXA10, MAGED4B, VASN, NDN, FZD2,
FKBP7, FGD1, ECM1, COPZ2, BRF2, NEFM, FSCN1, WNT4, KIF26A, EMP3, CMTM3, EHD2, RAB34, CPZ, NUMBL, TCF7L1, PTH1R, OLFML3, ELFN1, TLE4, MAP7D3, TMEM158, SERPINH1, PDE4A, GLIPR2,
TSPAN9, CTSF, TMEM119, TSPAN5, BMP1, SPON2, PLPP1, PCBP4, RTL5, C1QTNF1, NR2F1, STMN3, RARG, GAMT, PCDHGC3, RAMP1, TCEAL8, CCDC28B, HIC1, HHIPL1, TMEM256-PLSCR3, SV2A, NR2F2, CRABP2, MFGE8,
SIX5, TP53, P4HA2, TGFB1I1, MXRA8, TBL1X, FXYD5, SMARCD3, COX7A1, PDLIM4, PPP1R14A, SLC45A1, NAB2, ZNF618, NRM, P3H1, UBE2E2, SYNGR1, CORO2B, EBF4, WNT2, IFI27L2, IFFO1, AC027612.6, PLPPR2,
MFAP2, NT5DC2, PKIG, EPHB6, CHPF2, ZYX, RTN2, OSBPL5, MAGEH1, HAND2, AR, ZCCHC24, EFNB3, SSC5D, KCTD17, CDKN2C, GPX7, F10, DLGAP4, TULP3, GPSM1, STRA6, PRAF2, OAF, POMGNT2,
NAT14, RBP1, CD276, TAFA5, AHDC1, C1QTNF6, SLC4A3, BMERB1, PIANP, CDK4, PMEPA1, RARRES2, IFITM1, SAMD11, LDB2, PDGFRB, PNMA6A, TOP1MT, DTX1, BASP1, NT5C3B, PLEKHA4, MRC2, FKBP10, FHL3,
IGFBP2, CDIP1, NPC2, LINC02572, LRPAP1, CDC42EP2, SHISA4, FJX1, RUNX1T1, PTK7, SLC2A8, CALHM2, TMEM59L, PAGE4, HPSE2, ADISSP, RTN4R, SEC61B, SERPINF1, CNRIP1, SRRM3, RP11-231P20.6, PPIC, VSTM4, NFATC4,
SNHG32, CAMK1, FBLN7, SHMT2, SRM, LARP6, TBX2, PDLIM2, AP2A1, KLHL22, CCDC85B, TSPAN4, CYP21A2, DUSP7, PLAC9, SELENOM, CENPO, CTSK, CA11, ZBTB46, ZNF580, UCN2, SYTL4, SIGMAR1, ZNF703,
RTL8C, COL1A1, PEMT, TRIP6, GPR161, TCF7L2, ESPNL, BGN, MAPK12, HCFC1R1, PCGF2, PLOD1, PTN, MRGPRF, TCEAL4, CBS, IFITM3, CAP2, CAVIN3, APEX1, EFS, ANKRD13B, LDOC1, BCORL1, CLEC11A,
WNT5B, FAH, TCEAL7, LYNX1, DPP6, CZIB, BOK, SDK1, GSTM5, HOXA6, IFITM2, MEIS3, CPT1C, DOLK, DBN1, MPG, TUBG2, FXYD1, TXN, A1BG, C3orf18, SNAP47, P3H4, REXO2, GALNT17,
MEX3A, HSD17B14, PTMS, TMEM39B, DIRAS1, SYDE1, NACAD, CNN2, FKBP11, KIF7, GNL1, PAMR1, PHYHIP, PLCD3, CHST14, RASA3, APOD, ST6GALNAC4, ATP1B2, CDC42EP1, RPS8, EID1, EIF4EBP1, CCDC102A, SVBP,
THG1L, C1orf54, MRPS6, VKORC1, LRRC8A, FOXRED2, CDK2AP1, COXFA4L2, DDAH2, NALF1, TTLL1, C11orf68, TEAD2, HSPB6, FBXO17, SSR3, SAMD14, RTL8B, CDCA4, METAP1D, TCEAL9, HAAO, LANCL2, ADAMTS7, TMEM204

Transcription factor: FOXL2 (forkhead box L2)
